# ZNF628 (zinc finger protein 628)

Organism: Homo sapiens
Source: ChEA3, Enrichr query co-occurrence library
Content: the 300 genes that most often appear with the factor in gene lists submitted for enrichment analysis

Co-occurring genes (299):
NCOA3, EGR1, CIC, PLEC, BHLHE40, JUNB, HHAT, HOOK2, MIDN, NCOR2, FASN, PRR12, PXDN, BCL9L, NFIC, UBALD1, KDM6B, FBRSL1, GDF15, EPN1, IRF2BP1, PKN1, ETF1, ZBTB7A, RNF126,
JUND, RNASE12, BICRA, DOT1L, TNRC18, KMT2B, PRRC2A, RAVER1, LTBP4, DDIT4, CELSR1, CDKN1A, MELTF, ZMIZ1, JUN, AURKB, IER2, FOS, REXO1, PTP4A3, TTYH3, SSBP4, ZFPM1, SCAF1, ZNF414,
MRTFA, PGAP3, LRIG1, KHSRP, CHD6, ZMIZ2, NR1D1, CTDSP2, DNPEP, MIB2, ITM2C, WIZ, LRFN4, PIGQ, ATN1, FOSB, SETD1A, RARA, CCDC85B, AGRN, SF3A2, MLF2, NR4A1, CAPN15, PIM3,
HYAL1, ZFP36L2, AHDC1, ARID1A, MAP1S, KLF16, RFX1, IRS2, SBNO2, TRAF3, FOSL2, MKNK2, FBRS, CROCC, ZFHX3, GAA, FEM1C, MED16, INF2, HOOK1, FSCN1, SPHK2, FANCA, NAPSA, MNT,
SRCAP, TGFB1, BAHCC1, PCNX3, DDR2, MRPS12, SMIM29, PLPPR3, TRIM8, IER5L, INTS1, GADD45B, SLC9A1, ZNHIT2, BCAR1, BCL3, GSE1, ARMC5, MBD6, NOTCH1, PPP1R37, NR1H2, MBD3, HMGA1, PAK4,
SREBF1, MAP3K11, NR5A1, PRKCSH, RNPEPL1, MRPL41, PDPK1, ULK1, TINAGL1, ZBTB45, CHPF, MAZ, CACNA1A, NFIX, MEF2D, DGKZ, JUP, ACAP3, ACTB, MAP2K2, FURIN, COL18A1, TCF7L1, PDLIM7, LMNA,
HSPBP1, CBX4, SERTAD1, NCLN, SOCS3, BRD4, TRIM28, KLF2, IRF7, CCDC9, KMT5C, NACC1, GAS2L1, POLR2A, ZFP36L1, SCAND1, ID3, SIPA1L3, FOXP4, SEMA6B, PPDPF, UBE2S, CSRNP1, ARHGDIA, CDC42EP1,
DYRK1B, CDT1, CSNK1G2, ZBTB7B, NR4A2, ZFP36, PWWP2B, CRTC1, SLC75A1, TMEM259, PIEZO1, MICALL2, MT2A, SLC7A5, PDE4A, SCRIB, NEURL1, SLC43A2, PTPRS, NAT14, DMWD, ABCA7, GNB2, LENG8, COL1A1,
ZDHHC8, CHTF18, JADE2, TNK2, LZTS2, WDR81, CEBPB, H2AX, SP2, CDC42BPG, CIRBP, C1D, ATG2A, IRF2BPL, HSPG2, MED9, ANKRD11, KCNH4, ATP5F1D, MYO18A, ABCB1, PKD1, TPGS1, BBC3, DOHH,
ZC3H3, PPP6R1, FBF1, MAFK, PPP1R12C, DUSP12, PIGU, PLXNA1, JOSD2, CBARP, SPPL2B, LAMA5, NOL6, RELB, NCKAP5L, PRNP, STK11, IRF1, ZNF579, PHLDA1, KLF10, POLRMT, CREBBP, DDOST, GC,
FOXO3, WNK2, ID1, TESK1, SMARCA4, BCL6, EFNA2, CAMTA2, MYH9, MED15, PKMYT1, PACS2, TMEM201, PLXND1, CNOT3, ZC3H4, ALDH16A1, RPTOR, SETD1B, NFATC1, EPHA2, ATXN2L, EGR3, ITPR3, DAB2IP,
FBXW5, TMEM160, ARHGEF1, SMAD7, RELA, PLXNB2, TRMT61A, SRC, HSPB1, FBXO46, APOE, GRN, RHOB, RABAC1, SLC25A22, CITED2, MYC, IGSF8, UBR4, POLR1G, FBXL19, WDR18, PPP1R9B, RERE
